# Mouse Motor Cortex-subclass-Layer 6 Glutamatergic Neuron, Corticothalamic-Projecting

Organism: Mus musculus
Source: Enrichr library Azimuth 2023
Set type: marker genes of a cell type
Resource: https://azimuth.hubmapconsortium.org/

Genes (9):
Cdh18, Chgb, Foxp2, Garnl3, GM28928, Kctd16, Mgat4c, Tle4, Zfpm2
